Organism: Danio rerio
Source: ZFIN single-gene phenotypes, by affected structure or process
Aspect: biological process

Genes whose perturbation gives this phenotype (7):
- calcrla (calcitonin receptor like receptor a): (disrupted) zn1Tg + MO2-calcrla ZDB-PUB-080311-8; (disrupted) zn1Tg + MO1-calcrla ZDB-PUB-080311-8; (disrupted) AB + MO1-calcrla ZDB-PUB-080311-8
- kdrl (kinase insert domain receptor like): (disrupted) WT + MO3-kdrl ZDB-PUB-080801-2
- meis1b (Meis homeobox 1 b): (disrupted) WT + MO2-meis1b ZDB-PUB-080801-2
- ptprja (protein tyrosine phosphatase receptor type Ja): (disrupted) AB/TL + MO1-ptprja ZDB-PUB-081008-14
- ptprjb.1 (protein tyrosine phosphatase receptor type Jb, tandem duplicate 1): (disrupted) AB/TL + MO1-ptprjb.1 ZDB-PUB-081008-14
- tbx16 (T-box transcription factor 16): (disrupted) tbx16<hi3714Tg/hi3714Tg> ZDB-PUB-090407-3
- tnnt2a (troponin T type 2a (cardiac)): (delayed) WT + MO1-tnnt2a ZDB-PUB-110823-3

Further genes annotated to more specific terms (5):
amotl2a, amotl2b, chd7, col4a1, gata2a

Phenotype: artery morphogenesis
The process in which the anatomical structures of arterial blood vessels are generated and organized. Arteries are blood vessels that transport blood from the heart to the body and its organs.
Identifier: GO:0048844
Synonyms: arterial morphogenesis; arteriogenesis
Parent terms: is a blood vessel morphogenesis; part of artery development
Child terms with annotated genes: aorta morphogenesis (4); pharyngeal arch artery morphogenesis (1)
